MBNL2 (muscleblind like splicing regulator 2)
Homo sapiens, ChEA3 tissue library, ovary

Content: genes co-expressed with the factor in samples of this tissue

Co-expressed genes (299):
LYSMD3, FBXL3, PJA2, PARP4, RIOK3, SOCS5, COG6, SERINC3, ZFR, PCGF5, SPART, ABHD13, CCPG1, OSMR, JMJD1C, SERINC1, RAB8B, ACSL4, ZBTB38, MOSPD2, SH3GLB1, SUPT20H, FHIP2A, NFE2L2, IMPACT,
LCA5, SKIC3, SMARCAD1, ELF1, CNST, NTS, AFF4, EDEM3, UFL1, NCOA1, UBXN4, ANO6, COG3, RHOT1, POT1, ANTXR2, NUDT4, RPS6KA3, MLH3, ERBIN, AKAP11, ZMYM2, STAM2, IBTK, TBC1D23,
HCFC2, SETDB2, ZNF189, GABPA, DIS3, SEPTIN7, WDR44, IDH1, TM9SF2, ITSN2, COPB1, PPP3CA, TBC1D15, PKP2, PDCD4, UBR3, ZC3H7A, CREG1, USPL1, EEA1, ARHGAP42, TRAK2, NEK7, SPINK1, ATF6,
GATA6, RB1, PNRC1, USO1, CUL4B, SECISBP2L, CLCA1, ZNF451, BNIP3L, RICTOR, RETREG1, PUM2, FOXO1, FBXL4, TGM4, SEC31A, ADD3, OBI1, RHOU, MANEA, ASCC3, TRIP12, PHF10, MORC3, GPBP1,
ISX, NUP58, DCTN4, SOS2, PIK3CA, CDC14B, MAN1A1, ZNF292, TAX1BP1, TPP2, TTC3, KLF3, MKLN1, PTPRH, CCNT2, UBL3, GNS, GFPT1, CRKL, DPP8, GCLC, EXOC6B, KIR2DL5B, USP15, TMEM87A,
ATP11B, TFPI, SETX, SLC19A2, SLAIN2, KIR2DS1, SF3B1, CCL26, LARP4, KTN1, RAB11FIP2, FOXN2, MMD, KIR2DL5A, USP44, DNAJA2, PTBP3, MIA3, CTD-2021K4.1, YTHDF3, ALDH3A2, CYP2AB1P, TTC27, GOLGA4, POLR2M,
IL6ST, TRAPPC8, NRIP1, TSPAN8, PPP1R15B, TMX4, PDCD6IP, SLC46A3, VN1R48P, TENT2, PGGT1B, GASK1B, BBS12, BMPR2, PWWP2A, SNX4, PNRC2, KAT2B, SHOC2, PANK3, FAM107B, CCDC69, SEL1L, ARHGAP18, TMED10,
GAREM1, GLCE, SLC25A36, AKAP9, TOP2B, MED23, WASHC4, ZFAND5, SLMAP, MAP3K5, ZFYVE16, EIF4G3, OCRL, RDX, MSMO1, LCORL, ZC3H11A, SPHKAP, STXBP3, MGARP, CYP51A1P2, ARCN1, PIK3C2A, NOL8, SLC38A2,
PEG3, TMEM135, THOC2, TES, MTNAP1, HS2ST1, ITPR1, C5orf15, PAM, CMAS, BLTP3B, CDC42BPA, MEGF9, QSER1, CFAP97, APPL2, EPC2, TMEM260, IREB2, SMIM3, FCHO2, EDEM1, CYP11A1, DNAJB14, ACSS3,
ATOSA, PLA2G4A, LTN1, CDK19, C2CD2, HSD3B2, ATRX, RNF14, TRAPPC11, SMARCA1, TP53INP1, ATP2B1, TRIP11, MRO, ZNF148, ZMYM5, ERCC5, FBXW11, TBK1, GOLGB1, ME2, AFTPH, ZEB2, SEC24B, FRS2,
UFSP2, EIF5A2, A4GNT, NFIL3, NOBOX, ACP3, RGL1, HSD11B1, FOS, RAB3GAP2, PAPOLG, ZNF644, CCKBR, HELQ, LHCGR, ARFGAP3, STAR, STOM, PTPRG, VEZF1, PRKAR1A, DPPA3, UBE2D3, SRSF10, USP47,
CNOT1, LIFR, FAM120A, ABCD3, LMBRD2, MCL1, TCAF2P1, OSBPL8, HIPK3, ELAPOR2, BBX, RLF, ARHGAP20, GATA4, USP13, PI4KA, ROCK2, KIFAP3, SORBS2, TMBIM6, ZMYM4, MOSPD1, PRKX, ELOVL5
